Curated Gene Ontology annotations of one organism
Evidence codes: ISS sequence or structural similarity

host cell nucleus (cellular component, GO:0042025)
- P14996 (Major capsid protein VP1): located in, ISS
- P14999 (Large T antigen): located in, ISS
- P15000 (Small t antigen): located in, ISS

3'-5' DNA helicase activity (molecular function, GO:0043138)
- P14999: enables, ISS

ATP hydrolysis activity (molecular function, GO:0016887)
- P14999: enables, ISS

Organism: BK virus strain AS
